# nephrotic syndrome, type 20

Organism: Homo sapiens
Source: GenCC gene-disease validity submissions

Genes (1):
- TBC1D8B (TBC1 domain family member 8B): limited (x-linked, Ambry Genetics); moderate (x-linked, ClinGen) PMID:30661770 PMID:31732614; strong (x-linked, Labcorp Genetics (formerly Invitae)) PMID:30661770 PMID:31732614; strong (x-linked, PanelApp Australia) PMID:30661770

Identifier: MONDO:0026726
